Organism: Homo sapiens
Source: Enrichr library BioPlex 2017
Set type: proteins that physically interact with the named protein or belong to its complex
Resource: http://bioplex.hms.harvard.edu/

Genes (104):
- TAF5L (TATA-box binding protein associated factor 5 like)
- DLGAP5 (DLG associated protein 5)
- AIFM1 (apoptosis inducing factor mitochondria associated 1)
- DNASE2B (deoxyribonuclease 2 beta)
- EML1 (EMAP like 1)
- PRKCSH (PRKCSH beta subunit of glucosidase II)
- TUBB1 (tubulin beta 1 class VI)
- CD79A (CD79a molecule)
- AVIL (advillin)
- GATD1 (glutamine amidotransferase class 1 domain containing 1)
- LGALS7 (galectin 7)
- FAS (Fas cell surface death receptor)
- ST8SIA4 (ST8 alpha-N-acetyl-neuraminide alpha-2,8-sialyltransferase 4)
- TUBB2B (tubulin beta 2B class IIb)
- CD79B (CD79b molecule)
- HS3ST2 (heparan sulfate-glucosamine 3-sulfotransferase 2)
- EFNB3 (ephrin B3)
- TPSB2 (tryptase beta 2)
- SKP2 (S-phase kinase associated protein 2)
- DOCK5 (dedicator of cytokinesis 5)
- BPNT1 (3'(2'), 5'-bisphosphate nucleotidase 1)
- TUBA4A (tubulin alpha 4a)
- MUC20 (mucin 20, cell surface associated)
- TRAC (T cell receptor alpha constant)
- LRP1 (LDL receptor related protein 1)
- IQCF1 (IQ motif containing F1)
- PLA2G10 (phospholipase A2 group X)
- INSYN2A (inhibitory synaptic factor 2A)
- IL12RB1 (interleukin 12 receptor subunit beta 1)
- FCGR3B (Fc gamma receptor IIIb)
- F9 (coagulation factor IX)
- GDF9 (growth differentiation factor 9)
- XAGE1A (X antigen family member 1A)
- CPAP (centrosome assembly and centriole elongation protein)
- GLMP (glycosylated lysosomal membrane protein)
- TSHB (thyroid stimulating hormone subunit beta)
- APLNR (apelin receptor)
- PRG3 (proteoglycan 3, pro eosinophil major basic protein 2)
- CCAR2 (cell cycle and apoptosis regulator 2)
- AOPEP (aminopeptidase O (putative))
- THBS3 (thrombospondin 3)
- CCL22 (C-C motif chemokine ligand 22)
- SPACA1 (sperm acrosome associated 1)
- VSIG1 (V-set and immunoglobulin domain containing 1)
- ZNG1A (Zn regulated GTPase metalloprotein activator 1A)
- NRG1 (neuregulin 1)
- TSPYL6 (TSPY like 6)
- SLCO1B1 (solute carrier organic anion transporter family member 1B1)
- KLK5 (kallikrein related peptidase 5)
- ISLR (immunoglobulin superfamily containing leucine rich repeat)
- PPARD (peroxisome proliferator activated receptor delta)
- GML (glycosylphosphatidylinositol anchored molecule like)
- ZNF695 (zinc finger protein 695)
- STK16 (serine/threonine kinase 16)
- ADAMTS4 (ADAM metallopeptidase with thrombospondin type 1 motif 4)
- TUBB2A (tubulin beta 2A class IIa)
- TCP11L1 (t-complex 11 like 1)
- P2RX2 (purinergic receptor P2X 2)
- CDH13 (cadherin 13)
- SALL2 (spalt like transcription factor 2)
- PRSS50 (serine protease 50)
- LAMP3 (lysosome associated membrane protein 3)
- WNT16 (Wnt family member 16)
- CLEC4E (C-type lectin domain family 4 member E)
- SIRT6 (sirtuin 6)
- ENPP7 (ectonucleotide pyrophosphatase/phosphodiesterase 7)
- SLAMF1 (signaling lymphocytic activation molecule family member 1)
- PRSS2 (serine protease 2)
- EML4 (EMAP like 4)
- EIF3F (eukaryotic translation initiation factor 3 subunit F)
- DKKL1 (dickkopf like acrosomal protein 1)
- CHRM3 (cholinergic receptor muscarinic 3)
- KLK6 (kallikrein related peptidase 6)
- KLK11 (kallikrein related peptidase 11)
- NPAS1 (neuronal PAS domain protein 1)
- WNT7A (Wnt family member 7A)
- TMEM25 (transmembrane protein 25)
- DEF8 (differentially expressed in FDCP 8 homolog)
- TOMM22 (translocase of outer mitochondrial membrane 22)
- TUBB (tubulin beta class I)
- DDX39A (DExD-box helicase 39A)
- SNX21 (sorting nexin family member 21)
- RPL28 (ribosomal protein L28)
- TMEM108 (transmembrane protein 108)
- MAPK8IP1 (mitogen-activated protein kinase 8 interacting protein 1)
- XCL1 (X-C motif chemokine ligand 1)
- TOR1AIP2 (torsin 1A interacting protein 2)
- EEF1D (eukaryotic translation elongation factor 1 delta)
- TUBA1A (tubulin alpha 1a)
- EML6 (EMAP like 6)
- PLAUR (plasminogen activator, urokinase receptor)
- RPS27 (ribosomal protein S27)
- FAM174A (family with sequence similarity 174 member A)
- SLC5A5 (solute carrier family 5 member 5)
- PROZ (protein Z, vitamin K dependent plasma glycoprotein)
- SLC9D1 (solute carrier family 9 member D1)
- CHRM4 (cholinergic receptor muscarinic 4)
- TTC5 (tetratricopeptide repeat domain 5)
- SCN2B (sodium voltage-gated channel beta subunit 2)
- EML2 (EMAP like 2)
- INSL5 (insulin like 5)
- SUSD4 (sushi domain containing 4)
- PCDH20 (protocadherin 20)
- RNF19B (ring finger protein 19B)

Gene list: TUBB3
